Organism: Candida parapsilosis CDC317
Source: Gene Ontology annotations
Aspect: molecular function
Evidence codes: IEA electronic annotation

Genes annotated directly (1):
- BCY1 (cAMP-dependent protein kinase regulatory subunit): enables, IEA

GO term: cAMP binding
Binding to cAMP, the nucleotide cyclic AMP (adenosine 3',5'-cyclophosphate).
Identifier: GO:0030552
Synonyms: 3',5' cAMP binding; 3',5'-cAMP binding; adenosine 3',5'-cyclophosphate binding; cyclic AMP binding
Parent terms: is a cyclic nucleotide binding; is a adenyl ribonucleotide binding; is a anion binding
